Gene list: regulation of phosphorylation of RNA polymerase II C-terminal domain (GO:1901407)
Species: Caenorhabditis elegans
Database: WormEnrichr library Coexpression Predicted GO Biological Process 2018
Set type: genes predicted for the term from their co-expression with genes already linked to it

Genes (27):
- pold-2 (putative DNA polymerase delta small subunit)
- lin-54 (CRC domain-containing protein;Protein lin-54)
- efl-1 (E2F/DP family winged-helix DNA-binding domain-containing protein)
- pmlr-1 (FHA domain-containing protein)
- pen-2 (Gamma-secretase subunit pen-2)
- ran-1 (GTP-binding nuclear protein ran-1)
- gfl-1 (YEATS domain-containing protein)
- let-49 (Mediator of RNA polymerase II transcription subunit 7)
- psf-1 (putative DNA replication complex GINS protein PSF1)
- rfc-3 (Replication factor C subunit 3)
- lin-37 (uncharacterized protein)
- aph-1 (Gamma-secretase subunit aph-1)
- ari-1.4 (Ariadne domain-containing protein;RBR-type E3 ubiquitin transferase)
- tbp-1 (TATA-box-binding protein)
- cyn-10 (Peptidyl-prolyl cis-trans isomerase 10)
- crn-1 (Flap endonuclease 1)
- pig-1 (Maternal embryonic leucine zipper kinase)
- dscc-1 (Sister chromatid cohesion protein DCC1)
- taf-6.1 (TAF (TBP-associated transcription factor) family;TAF6 C-terminal HEAT repeat domain-containing protein;Transcription initiation factor TFIID subunit 6)
- rad-51 (DNA repair protein RAD51 homolog)
- mrg-1 (Mortality factor related protein 1)
- ssup-72 (RNA polymerase II subunit A C-terminal domain phosphatase ssup-72)
- mys-1 (Histone acetyltransferase Tip60 homolog)
- ced-9 (Apoptosis regulator ced-9)
- zen-4 (Kinesin-like protein)
- mei-1 (Meiotic spindle formation protein mei-1)
- thk-1 (Thymidine kinase)
